Organism: Mus musculus
Source: Mouse Genome Informatics, Mammalian Phenotype annotations of single-gene genotypes

Genes whose perturbation gives this phenotype (2):
- Fa2h (fatty acid 2-hydroxylase): Fa2h<tm1.1Hama>/Fa2h<tm1.1Hama> PMID:21491498
- Lama2 (laminin, alpha 2): Lama2<dy>/Lama2<dy> PMID:2989438

Phenotype: abnormal galactolipid level
any anomaly in the concentrations of the glycolipids whose sugar group is galactose and that do not have nitrogen in their composition in the body
Identifier: MP:0020380
Parent terms: is a abnormal lipid level
